Atp1b2
Mus musculus, miEAA, miRTarBase mature

microRNAs (2):
- mmu-miR-541-5p
- mmu-miR-7b-5p
